Organism: Mus musculus
Source: miEAA, miRPathDB GO Biological process mature

microRNAs (2):
- mmu-miR-3062-5p
- mmu-miR-653-5p

microRNA set: cellular amino acid metabolic process
